GO term: acyl-CoA desaturase activity
Species: Arabidopsis thaliana
Database: Gene Ontology annotations
Description: Catalysis of the reaction: acyl-CoA + reduced acceptor + O2 = desaturated-acyl-CoA + acceptor + 2 H2O.
Identifier: GO:0016215
Parent terms: is a oxidoreductase activity, acting on paired donors, with oxidation of a pair of donors resulting in the reduction of molecular oxygen to two molecules of water
Child terms with annotated genes: acyl-CoA (9+3)-desaturase activity (1)
Aspect: molecular function
Evidence codes: IDA direct assay

Genes annotated directly (1):
- AT1G06360 (Fatty acid desaturase family protein): enables, IDA PMID:33890667

Further genes annotated to more specific terms (1):
- FAD2 (fatty acid desaturase 2)
